Organism: Homo sapiens
Source: miEAA, miRTarBase mature

microRNAs (62):
- hsa-miR-6779-5p
- hsa-miR-6127
- hsa-miR-128-1-5p
- hsa-miR-8085
- hsa-miR-6798-5p
- hsa-miR-3192-5p
- hsa-miR-6756-5p
- hsa-miR-2278
- hsa-miR-4519
- hsa-miR-6130
- hsa-miR-766-5p
- hsa-miR-3158-5p
- hsa-miR-1227-5p
- hsa-miR-4779
- hsa-miR-5693
- hsa-miR-6133
- hsa-miR-423-5p
- hsa-miR-1273h-5p
- hsa-miR-7106-5p
- hsa-miR-6776-5p
- hsa-miR-6785-5p
- hsa-miR-6745
- hsa-miR-6816-5p
- hsa-miR-661
- hsa-miR-3689c
- hsa-miR-7847-3p
- hsa-miR-1249-5p
- hsa-miR-4483
- hsa-miR-3184-5p
- hsa-miR-4260
- hsa-miR-4510
- hsa-miR-30b-3p
- hsa-miR-3180
- hsa-miR-6797-5p
- hsa-miR-6883-5p
- hsa-miR-6129
- hsa-miR-6880-5p
- hsa-miR-765
- hsa-miR-3689b-3p
- hsa-miR-6762-5p
- hsa-miR-7154-3p
- hsa-miR-6780a-5p
- hsa-miR-4716-3p
- hsa-miR-3678-3p
- hsa-miR-2467-3p
- hsa-miR-3689a-3p
- hsa-miR-6794-5p
- hsa-miR-3196
- hsa-miR-1293
- hsa-miR-128-2-5p
- hsa-miR-6760-5p
- hsa-miR-2861
- hsa-miR-6845-5p
- hsa-miR-4728-5p
- hsa-miR-363-5p
- hsa-miR-6742-3p
- hsa-miR-3180-3p
- hsa-miR-6894-5p
- hsa-miR-6731-5p
- hsa-miR-6799-5p
- hsa-miR-149-3p
- hsa-miR-6766-5p

microRNA set: BICDL1
